# GO0004861 cyclin dependent protein kinase inhibitor activity

Organism: Rattus norvegicus
Source: miEAA, miRWalk GO mature

microRNAs (3):
rno-miR-208a-3p, rno-miR-221-3p, rno-miR-222-3p
